Relations of Homo sapiens RPP21 in MSigDB transcription factor motif sets, through Pathway Commons

RPP21 has its expression controlled by HNF1A; HNF4A; LEF1; MEF2A; NF1; POU2F1; RFX1; RUNX1; RUNX2; SMAD1; TLX2.